# ovarian neoplasm

Organism: Homo sapiens
Source: Harmonizome dataset GWASdb SNP-Phenotype Associations
Set type: phenotype
Association: gene-phenotype associations by manual GWAS curation
Measurement: genetic association by data aggregation from genome-wide association and other genetic association studies

A female reproductive organ cancer that is located_in the ovary. (Human Disease Ontology, DOID_2394)

Genes (32):
TIPARP BABAM1 HAGLR BRIP1 INTS2 BNC2 NSF PLEKHM1 SKAP1 CHMP4C HNF1B SNTG1 MED13 MLLT10 ANKLE1 GRIK1 FGD5 DCT CLINT1 CDH13 PTPRD SLX4 FHIT PDE11A SGCD
ROBO1 NRG1 CFTR PIEZO2 ZNF607 SHISA9 ADGRL2

Link: http://jjwanglab.org/gwasdb/gwasdb2/gwasdb2/go_trait/HP:0100615
